Organism: Saccharomyces cerevisiae S288C
Source: Saccharomyces Genome Database phenotype annotations

Genes whose perturbation gives this phenotype (1):
- GPA2 (guanine nucleotide-binding protein subunit alpha): activation, homozygous diploid, filamentous growth stimulated under nitrogen rich conditions PMID:9384580

Phenotype: pseudohyphal growth: abnormal (ammonium sulfate)
Parent terms: is a pseudohyphal growth: abnormal
